Organism: Mus musculus
Source: miEAA, GO Annotations indirect mature

microRNAs (215):
mmu-let-7b-5p, mmu-miR-10a-5p, mmu-miR-10b-5p, mmu-miR-1187, mmu-miR-1194, mmu-miR-1198-5p, mmu-miR-122-5p, mmu-miR-124-3p, mmu-miR-1247-5p, mmu-miR-1251-5p, mmu-miR-125b-5p, mmu-miR-1264-3p, mmu-miR-127-5p, mmu-miR-129-1-3p, mmu-miR-129-2-3p, mmu-miR-129-5p, mmu-miR-1306-5p, mmu-miR-132-3p, mmu-miR-136-5p, mmu-miR-139-5p, mmu-miR-143-3p, mmu-miR-145a-5p, mmu-miR-146a-5p, mmu-miR-146b-5p, mmu-miR-149-5p,
mmu-miR-151-5p, mmu-miR-155-5p, mmu-miR-15a-5p, mmu-miR-15b-5p, mmu-miR-16-5p, mmu-miR-17-5p, mmu-miR-181a-5p, mmu-miR-181b-5p, mmu-miR-182-5p, mmu-miR-1839-5p, mmu-miR-1903, mmu-miR-1904, mmu-miR-1906, mmu-miR-1927, mmu-miR-1933-3p, mmu-miR-1946a, mmu-miR-195a-5p, mmu-miR-1969, mmu-miR-199a-5p, mmu-miR-19b-3p, mmu-miR-1a-3p, mmu-miR-1b-5p, mmu-miR-202-5p, mmu-miR-204-5p, mmu-miR-205-5p,
mmu-miR-206-3p, mmu-miR-208a-3p, mmu-miR-208b-3p, mmu-miR-210-3p, mmu-miR-210-5p, mmu-miR-212-3p, mmu-miR-218-5p, mmu-miR-21a-3p, mmu-miR-21a-5p, mmu-miR-22-3p, mmu-miR-221-3p, mmu-miR-222-3p, mmu-miR-223-3p, mmu-miR-23a-3p, mmu-miR-24-3p, mmu-miR-26a-5p, mmu-miR-27a-3p, mmu-miR-27b-3p, mmu-miR-2861, mmu-miR-290a-5p, mmu-miR-292a-5p, mmu-miR-297a-5p, mmu-miR-297b-3p, mmu-miR-298-5p, mmu-miR-29a-3p,
mmu-miR-29a-5p, mmu-miR-29b-1-5p, mmu-miR-29b-3p, mmu-miR-29c-3p, mmu-miR-301b-3p, mmu-miR-3057-5p, mmu-miR-3059-5p, mmu-miR-3065-5p, mmu-miR-3066-5p, mmu-miR-3067-5p, mmu-miR-3077-3p, mmu-miR-3078-5p, mmu-miR-3086-3p, mmu-miR-3089-5p, mmu-miR-3091-3p, mmu-miR-3097-5p, mmu-miR-3098-3p, mmu-miR-30e-5p, mmu-miR-31-5p, mmu-miR-3102-3p, mmu-miR-3105-3p, mmu-miR-3106-5p, mmu-miR-324-3p, mmu-miR-328-3p, mmu-miR-329-3p,
mmu-miR-33-3p, mmu-miR-331-3p, mmu-miR-335-3p, mmu-miR-335-5p, mmu-miR-338-3p, mmu-miR-339-5p, mmu-miR-340-5p, mmu-miR-342-3p, mmu-miR-344d-3p, mmu-miR-344e-3p, mmu-miR-344f-3p, mmu-miR-3471, mmu-miR-3473c, mmu-miR-3475-3p, mmu-miR-34a-3p, mmu-miR-34a-5p, mmu-miR-34b-5p, mmu-miR-362-3p, mmu-miR-362-5p, mmu-miR-369-3p, mmu-miR-374b-5p, mmu-miR-375-3p, mmu-miR-376c-3p, mmu-miR-377-3p, mmu-miR-382-3p,
mmu-miR-384-3p, mmu-miR-3971, mmu-miR-410-3p, mmu-miR-411-3p, mmu-miR-421-5p, mmu-miR-425-5p, mmu-miR-429-3p, mmu-miR-434-3p, mmu-miR-449a-5p, mmu-miR-451a, mmu-miR-453, mmu-miR-466a-3p, mmu-miR-466a-5p, mmu-miR-466b-3p, mmu-miR-466c-3p, mmu-miR-466d-3p, mmu-miR-466d-5p, mmu-miR-466e-3p, mmu-miR-466e-5p, mmu-miR-466f, mmu-miR-466f-3p, mmu-miR-466h-3p, mmu-miR-466h-5p, mmu-miR-466i-3p, mmu-miR-466i-5p,
mmu-miR-466j, mmu-miR-466k, mmu-miR-466l-3p, mmu-miR-466l-5p, mmu-miR-466m-3p, mmu-miR-466m-5p, mmu-miR-466n-3p, mmu-miR-466n-5p, mmu-miR-466o-3p, mmu-miR-466p-3p, mmu-miR-466p-5p, mmu-miR-466q, mmu-miR-467a-5p, mmu-miR-467f, mmu-miR-467g, mmu-miR-470-5p, mmu-miR-486a-5p, mmu-miR-486b-5p, mmu-miR-493-3p, mmu-miR-497a-5p, mmu-miR-499-5p, mmu-miR-503-5p, mmu-miR-505-5p, mmu-miR-5098, mmu-miR-511-3p,
mmu-miR-5113, mmu-miR-5114, mmu-miR-5119, mmu-miR-5133, mmu-miR-532-3p, mmu-miR-541-5p, mmu-miR-546, mmu-miR-574-5p, mmu-miR-590-5p, mmu-miR-665-3p, mmu-miR-669b-5p, mmu-miR-669c-3p, mmu-miR-669d-5p, mmu-miR-669f-3p, mmu-miR-669m-3p, mmu-miR-669m-5p, mmu-miR-672-5p, mmu-miR-673-5p, mmu-miR-676-3p, mmu-miR-687, mmu-miR-6902-3p, mmu-miR-692, mmu-miR-694, mmu-miR-7008-3p, mmu-miR-7026-3p,
mmu-miR-706, mmu-miR-709, mmu-miR-742-3p, mmu-miR-758-3p, mmu-miR-767, mmu-miR-770-5p, mmu-miR-7a-1-3p, mmu-miR-7a-2-3p, mmu-miR-7a-5p, mmu-miR-7b-5p, mmu-miR-804, mmu-miR-872-5p, mmu-miR-875-5p, mmu-miR-881-3p, mmu-miR-9-5p

microRNA set: mitochondrial outer membrane (GO:0005741)
